Phenotype: ventral cord patterning variant
Species: Caenorhabditis elegans
Database: WormBase phenotype annotations
Description: Any variation in the developmental process that results in the creation of defined areas or spaces within the ventral cord to which cells respond and eventually are instructed to differentiate compared to control.
Identifier: WBPhenotype:0000976
Parent terms: is a ventral nerve cord development variant; is a anatomical phenotype
Child terms with annotated genes: ventral cord disorganized (4)

Genes whose perturbation gives this phenotype (80):
- asd-2 (K Homology domain-containing protein;RNA-binding protein asd-2): (RNAi) WBPaper00028984
- B0041.5 (Solute carrier family 35 member F5): (RNAi) WBPaper00028984
- B0041.8 (Plus3 domain-containing protein): (RNAi) WBPaper00028984
- C03E10.3 (G protein-coupled receptor): (RNAi) WBPaper00028984
- C17F3.1 (Lipoprotein): (RNAi) WBPaper00028984
- C37A5.11 (Very-long-chain 3-oxoacyl-CoA synthase): (RNAi) WBPaper00028984
- C48E7.7 (MS Related Protein): (RNAi) WBPaper00028984
- capg-1 (Condensin complex subunit capg-1): (RNAi) WBPaper00028984
- cdh-4 (Cadherin-4): (RNAi) WBPaper00028984; (RNAi) WBPaper00040906
- ced-1 (Cell death abnormality protein 1): (RNAi) WBPaper00028984
- ceh-13 (Homeobox protein ceh-13): (RNAi) WBPaper00028984
- ceh-99 (Homeobox domain-containing protein): (RNAi) WBPaper00028984
- ckr-1 (G-protein coupled receptors family 1 profile domain-containing protein): (RNAi) WBPaper00028984
- cpn-1 (Calponin-homology (CH) domain-containing protein): (RNAi) WBPaper00028984
- cup-2 (Derlin-1): (RNAi) WBPaper00028984
- D2007.2 (MSP domain-containing protein;Major sperm protein): (RNAi) WBPaper00028984
- delm-2 (DEgenerin Linked to Mechanosensation): (RNAi) WBPaper00028984
- dex-1 (Dendrite extension defective protein 1): (RNAi) WBPaper00028984
- dhs-9 (Dehydrogenase/reductase SDR family member 1): (RNAi) WBPaper00028984
- dsbn-1 (Dysbindin protein homolog): (RNAi) WBPaper00028984
- eak-6 (Tyrosine-protein phosphatase non-receptor type eak-6): (RNAi) WBPaper00028984
- epg-8 (MRG domain-containing protein): (RNAi) WBPaper00028984
- F26B1.8 (MS Related Protein): (RNAi) WBPaper00028984
- F26E4.5 (Tyrosine-protein kinase): (RNAi) WBPaper00028984
- F34H10.1 (putative ribosomal protein F34H10.1): (RNAi) WBPaper00028984
- F47B3.1 (Protein-tyrosine phosphatase): (RNAi) WBPaper00028984
- F47B3.6 (Protein-tyrosine phosphatase): (RNAi) WBPaper00028984
- F47G4.14 (uncharacterized protein): (RNAi) WBPaper00028984
- fbxb-93 (F-box domain-containing protein): (RNAi) WBPaper00028984
- grl-22 (Ground-like domain-containing protein): (RNAi) WBPaper00028984
- ham-3 (SWI/SNF chromatin-remodeling accessory subunit 1): (RNAi) WBPaper00028984
- hmg-3 (FACT complex subunit ssrp1-B): (RNAi) WBPaper00028984
- K06A4.15 (ncRNA): (RNAi) WBPaper00028984
- klu-2 (C2H2-type domain-containing protein): (RNAi) WBPaper00028984
- lbp-5 (Fatty acid-binding protein homolog 5): (RNAi) WBPaper00028984
- lem-3 (Ankyrin repeat and LEM domain-containing protein 1 homolog): (RNAi) WBPaper00028984
- let-355 (RNA helicase): (RNAi) WBPaper00028984
- let-526 (ARID domain-containing protein): (RNAi) WBPaper00028984
- lin-59 (putative histone-lysine N-methyltransferase lin-59): (RNAi) WBPaper00028984
- lpd-3 (Bridge-like lipid transfer protein family member 1 C-terminal domain-containing protein): (RNAi) WBPaper00028984
- mdt-18 (Mediator of RNA polymerase II transcription subunit 18): (RNAi) WBPaper00028984
- mdt-21 (Mediator of RNA polymerase II transcription subunit 21): (RNAi) WBPaper00028984
- nas-5 (Zinc metalloproteinase nas-5): (RNAi) WBPaper00028984
- pde-6 (Phosphodiesterase;putative 3',5'-cyclic phosphodiesterase pde-6): (RNAi) WBPaper00028984
- pqn-20 (Prion-like-(Q/N-rich)-domain-bearing protein): (RNAi) WBPaper00028984
- pry-1 (Axin-like protein pry-1): (RNAi) WBPaper00028984
- rnp-6 (Poly(U)-binding-splicing factor rnp-6): (RNAi) WBPaper00028984
- rpl-17 (Large ribosomal subunit protein uL22): (RNAi) WBPaper00028984
- set-25 (Histone-lysine N-methyltransferase set-25): (RNAi) WBPaper00028984
- slc-25A42 (Mitochondrial coenzyme A transporter SLC25A42): (RNAi) WBPaper00028984
- smd-1 (S-adenosylmethionine decarboxylase beta chain): (RNAi) WBPaper00028984
- strd-1 (STE20-related kinase adapter protein strd-1): (RNAi) WBPaper00028984
- sur-2 (Mediator of RNA polymerase II transcription subunit 23): (RNAi) WBPaper00028984
- syx-16 (t-SNARE coiled-coil homology domain-containing protein): (RNAi) WBPaper00028984
- T04C9.2 (uncharacterized protein): (RNAi) WBPaper00028984
- T08B2.12 (MS Related Protein): (RNAi) WBPaper00028984
- T15D6.9 (Nucleotid_trans domain-containing protein): (RNAi) WBPaper00028984
- T24D1.3 (RING-type domain-containing protein): (RNAi) WBPaper00028984
- T28A8.3 (SPK domain-containing protein): (RNAi) WBPaper00028984
- trpp-8 (Trafficking protein particle complex subunit 8): (RNAi) WBPaper00028984
- unc-101 (AP-1 complex subunit mu-1-I;MHD domain-containing protein): (RNAi) WBPaper00028984
- unc-13 (Phorbol ester/diacylglycerol-binding protein unc-13;Protein kinase C): (RNAi) WBPaper00028984
- unc-40 (Netrin receptor unc-40): (RNAi) WBPaper00028984
- unc-55 (Nuclear hormone receptor unc-55): (allele) WB:WBVar00143181
- unc-71 (Disintegrin and metalloproteinase domain-containing protein unc-71): (RNAi) WBPaper00028984
- unc-73 (CRAL-TRIO domain-containing protein;DH domain-containing protein;Rho guanine nucleotide exchange factor 26;Triple functional domain protein): (RNAi) WBPaper00028984
- unc-95 (LIM domain-containing protein unc-95): (RNAi) WBPaper00028984
- W03A5.1 (Protein kinase domain-containing protein): (RNAi) WBPaper00028984
- W03D8.8 (BAAT/acyl-CoA thioester hydrolase protein): (RNAi) WBPaper00028984
- wwp-1 (E3 ubiquitin-protein ligase wwp-1): (RNAi) WBPaper00028984
- Y105E8B.9 (Beta-glucuronidase): (RNAi) WBPaper00028984
- Y106G6A.4 (BAR domain-containing protein): (RNAi) WBPaper00028984
- Y106G6H.8 (Transmembrane protein 256 homolog): (RNAi) WBPaper00028984
- Y18D10A.21 (CP2 domain-containing protein): (RNAi) WBPaper00028984
- Y34D9A.3 (MIF4G domain-containing protein;THO complex subunit 2;TPR_REGION domain-containing protein;uncharacterized protein): (RNAi) WBPaper00028984
- Y37H9A.1 (Copper transport protein 86): (RNAi) WBPaper00028984
- Y55D5A.1 (Mediator complex subunit 8): (RNAi) WBPaper00028984
- Y56A3A.2 (Membrane-bound transcription factor site-2 protease): (RNAi) WBPaper00028984
- ZC581.9 (Protein kinase domain-containing protein): (RNAi) WBPaper00028984
- zfr-1 (DZF domain-containing protein): (RNAi) WBPaper00028984

Further genes annotated to more specific terms (4):
- ten-1 (EGF-like domain-containing protein;Teneurin-1;Tox-GHH domain-containing protein)
- unc-6 (Netrin unc-6)
- unc-5 (Netrin receptor unc-5)
- unc-3 (Transcription factor unc-3)
